Organism: Homo sapiens
Source: miEAA, NPInter mature

microRNAs (7):
hsa-miR-1306-3p, hsa-miR-130a-3p, hsa-miR-23a-3p, hsa-miR-23b-3p, hsa-miR-23c, hsa-miR-323a-3p, hsa-miR-543

microRNA set: NONHSAG008553
